Gene set: kat5a
Species: Danio rerio
Database: FishEnrichr library GO Biological Process 2018
Set type: genes annotated to a Gene Ontology biological process

Genes (53):
- bhlhe40 (basic helix-loop-helix family, member e40)
- bhlhe41 (basic helix-loop-helix family, member e41)
- cbfa2t2 (CBFA2/RUNX1 partner transcriptional co-repressor 2)
- cbfa2t3 (CBFA2/RUNX1 partner transcriptional co-repressor 3)
- cdkn1ba (cyclin dependent kinase inhibitor 1Ba)
- cdkn1bb (cyclin dependent kinase inhibitor 1Bb)
- cipca (CLOCK interacting pacemaker a)
- cipcb (CLOCK interacting pacemaker b)
- cnot1 (CCR4-NOT transcription complex, subunit 1)
- cnot2 (CCR4-NOT transcription complex, subunit 2)
- cnot7 (CCR4-NOT transcription complex, subunit 7)
- cnot8 (CCR4-NOT transcription complex, subunit 8)
- cnot9 (CCR4-NOT transcription complex subunit 9)
- cops2 (COP9 signalosome subunit 2)
- cry1a (cryptochrome circadian regulator 1a)
- cry1b (cryptochrome circadian regulator 1b)
- cry2 (cryptochrome circadian regulator 2)
- daxx (death domain associated protein)
- dcp2 (decapping mRNA 2)
- dis3l (DIS3 like exosome 3'-5' exoribonuclease)
- dmbx1a (diencephalon/mesencephalon homeobox 1a)
- ezh2 (enhancer of zeste 2 polycomb repressive complex 2 subunit)
- hey2 (hes related family bHLH transcription factor with YRPW motif 2)
- insm1a (INSM transcriptional repressor 1a)
- kat5b (lysine acetyltransferase 5b)
- kat6a (lysine acetyltransferase 6A)
- kat6b (lysine acetyltransferase 6B)
- kat7a (lysine acetyltransferase 7a)
- kat7b (lysine acetyltransferase 7b)
- lhx9 (LIM homeobox 9)
- lin28ab (lin-28 RNA binding posttranscriptional regulator Ab)
- mettl16 (methyltransferase 16, N6-methyladenosine)
- phf10 (PHD finger protein 10)
- pnx (posterior neuron-specific homeobox)
- riox1 (ribosomal oxygenase 1)
- si:dkey-210j14
- si:zfos-1192g2
- six2a (SIX homeobox 2a)
- six2b (SIX homeobox 2b)
- six3a (SIX homeobox 3a)
- six3b (SIX homeobox 3b)
- six5 (SIX homeobox 5)
- six7 (SIX homeobox 7)
- six9 (SIX homeobox 9)
- smad1 (SMAD family member 1)
- smad9 (SMAD family member 9)
- stc1l (stanniocalcin 1, like)
- tp63 (tumor protein p63)
- vsx1 (visual system homeobox 1 homolog, chx10-like)
- ybx1 (Y box binding protein 1)
- zbtb14 (zinc finger and BTB domain containing 14)
- zc3h4 (zinc finger CCCH-type containing 4)
- zgpat (zinc finger, CCCH-type with G patch domain)
